Set: alphadefensins
Species: Homo sapiens
Database: Harmonizome dataset GeneRIF Biological Term Annotations
Set type: biological term
Association: gene-biological term associations from literature-supported statements describing functions of genes
Measurement: association by literature curation

Genes (10):
- DEFA1 (defensin alpha 1)
- DEFA3 (defensin alpha 3)
- DEFA5 (defensin alpha 5)
- FCGR3B (Fc gamma receptor IIIb)
- ITGA2B (integrin subunit alpha 2b)
- ITGB3 (integrin subunit beta 3)
- LTB4R (leukotriene B4 receptor)
- SERPINA1 (serpin family A member 1)
- TCF7L2 (transcription factor 7 like 2)
- THBS1 (thrombospondin 1)
